Ribosomal protein S6 kinase alpha-6 (RSK6)
Therapeutic Target Database, patented-recorded target

Gene: RPS6KA6
Synonyms: pp90RSK4; p90RSK6; p90-RSK 6; S6K-alpha-6; Ribosomal S6 kinase 4; RSK4; RSK-4; 90 kDa ribosomal protein S6 kinase 6
EC number: EC 2.7.11.1
Function: Constitutively active serine/threonine-protein kinase that exhibits growth-factor-independent kinase activity and that may participate in p53/TP53-dependent cell growth arrest signaling and play an inhibitory role during embryogenesis.

Drugs by highest clinical status
Patented: US10081632, Compound 25 (inhibitor); CID 138805970 (inhibitor)
Preclinical: BI-D1870 (inhibitor)
Investigative: PMID22564207C25b (inhibitor)
